Transcription factor: ZSCAN5B (zinc finger and SCAN domain containing 5B)
Species: Homo sapiens
Database: ChEA3 tissue library, innate immunity
Content: genes co-expressed with the factor in samples of this tissue

Co-expressed genes (300):
RP11-60C6.6 RARRES2P9 RP11-684B20.1 CTD-3051L14.13 TUBB8P2 OR51N1P OR6M2P MTND6P24 FMO11P PPP1R26P5 RP11-356I18.1 CETN1 MTCYBP20 CLUHP5 RP11-450H5.4 OR4G3P OR5B17 OR10H5 RP4-639J15.2 SERBP1P4 CALML5 RP11-515C16.7 RP11-627K11.5 OR4F4 RP11-81B23.1
RP11-728L1.1 KRT18P36 OR11I1P AC090283.3 CDY20P CU104787.1 DEFB134 NEK4P3 CFHR4 OR6M3P TRGV11 RP11-550A9.1 OR5F1 SPATA31A5 RP11-693I21.1 RP11-326A19.2 FRG2GP SMCO4P1 ACTL9 RP4-608O15.4 RP11-273P3.1 CCDC34P1 NEBL OR5D18 RP11-814M22.2
REXO1L8P FAM47B RP11-435I3.1 GFRA4 PROS2P OR6C70 IGHV3-37 RP11-75A9.1 OR51D1 OR5BN2P RP11-453N3.1 RP11-373N24.2 RP11-278L15.3 RP11-485B17.10 EXOGP1 PRELID3BP7 RP11-321E2.8 TUBBP11 RPL32P14 DEFB113 CUL4AP1 SGO1P2 OR5P4P OR5T3 SERPINA15P
RP11-109F19.1 OR7E91P MTND4P28 PDCL3P1 MUC22 MTND5P33 RP11-1113C11.2 SPINT4 RP11-281B1.2 TSPY23P OBP2B OR2AI1P CDY15P RBMY2GP TRAPPC2P4 CTD-2022H16.1 RP11-710N8.3 ECM1P1 RP11-702C7.1 VN1R48P RP11-160C18.5 TRIM53CP CTD-2537L20.1 SCGB2A2 USP17L1
PPP6R2P1 OR55B1P RP11-736G13.2 OR7C2 OR5BE1P SPATA19 DEFB118 RP11-78E6.1 SPANXN1 RP11-66N5.2 TSEN2P1 RPS3AP17 RP5-1059H15.1 RP3-450M14.1 PANX3 RP11-758I14.2 AC005351.1 AC087762.1 OR52B1P RP11-572H4.1 DUX4L28 AC009238.8 OR5T2 RP11-138A23.1 SNRPGP17
RPSAP2 RPL23AP22 DRD3 OR10G8 RP5-1014O16.1 OR2AJ1 TAB3P1 TAAR3P AC004004.2 OR2J3 AC006548.26 AC010468.3 RP11-597K23.1 SUMO2P2 RP11-500G9.1 KRTAP13-2 CH17-60O17.6 RP11-537H15.4 RP11-529A4.9 ARF4P2 RP11-953B20.2 RPS29P2 HMGB3P12 MAGEC2 TMEM248P1
REG1B OR52R1 CYP46A4P MTCO3P16 OR5D2P TAS2R39 RP11-285M22.2 RAB9AP2 RP11-72M10.2 OR52A4P OR4G1P CCDC63 HMGN1P11 AC087499.7 LLNLR-276E7.1 TSPY3 TERF1P4 PRR18 UGT2A2 PRPF19P1 RP11-681L4.2 RP11-344G13.2 CBX3P8 SMIM21 OR4C13
RETNLB GGTLC2 RPL31P49 ATP4A WI2-2221J1.1 RP11-323C15.1 TUBBP9 VDAC2P1 PHF2P2 CCNL2P1 KRT17P4 FRG2EP RP11-486O13.5 NPM1P2 OR8U8 AFM RP11-456N14.6 AE000661.36 RPL23AP86 AC010141.1 IRX1P1 SNX18P2 GPS2P2 HMGB3P26 ANGPTL5
RP11-404G16.2 CCND3P1 DRD1 KRT18P13 RP11-1281K21.3 OR5M10 AFG3L2P1 TBX22 AP001187.11 RP11-618M23.1 RPS26P30 CERS3 SCGB1D4 CTD-2522B17.8 STK33P1 TUBA3C TFAP2D OR6C3 CTD-2319I12.3 RP11-310K10.1 AP002414.1 OFD1P12Y TCP11X2 OR4R3P MTND2P22
AC013442.1 FAM120C LCE3D SPRR4 TRIM42 KYNUP3 RP11-360K13.2 KIF18BP1 RP11-340I6.5 DNAJA1P4 RP11-58H15.3 USP9YP31 ACTR3BP2 RP11-1281K21.9 ANKDD1B LL22NC03-84E4.11 RP11-158C21.3 OPTC RP11-146F11.4 SQSTM1P1 RBM11P1 RP11-411G7.2 OR13C6P IGHV1OR15-9 OR7E156P
SCNN1B WFIKKN1 RP11-726G23.8 OR4F8P RP11-633G11.1 ADAM7 AC026954.6 RP11-344L13.1 RP11-25D10.2 CASP3P1 AE000660.4 USP17L24 USP17L25 USP17L26 THAP12P8 RP11-140C5.3 ZNF859P GAGE2A RP11-582E3.5 ABCA4 RP3-347M6.2 SLC17A4 EIF4BP9 RP11-27G13.5 DPRXP5
ZNF736P11Y RP5-945F2.1 CYP2D8P AC010655.1 RP11-560L11.1 GALNT9 UBE2Q2P4Y UBE2Q2P5Y HNF4GP1 RP11-787P24.4 RP11-500K19.2 IL17C CYP2AC1P AC018696.1 KRTAP8-1 RP11-467P22.5 OR4P1P MTND2P7 CNN2P8 CYP4F30P RPS28P1 MTND4LP26 DEFB127 KRT8P35 RP11-559N14.6
